# EXOSC10

Organism: Homo sapiens
Source: miEAA, NPInter precursor

microRNAs (4):
hsa-mir-181d hsa-mir-24-1 hsa-mir-181c hsa-mir-222
